# Cortexolone

Organism: Homo sapiens
Source: DSigDB
Evidence: ChEMBL activity

Targets (1):
- HSD17B10 (hydroxysteroid 17-beta dehydrogenase 10): Potency 25118.9 nM
